# NF1 (neurofibromin 1)

Organism: Homo sapiens
Source: TransmiR v3, literature

Activated microRNAs (2):
- hsa-mir-7-1: 95D, EMSA; PMID 36379611
- hsa-mir-217: PMID 25703328
